Organism: Homo sapiens
Source: Harmonizome dataset HMDB Metabolites of Enzymes
Set type: metabolite
Association: protein-metabolite associations by manual literature curation
Measurement: association by literature curation

Genes (43):
B3GALT4 B3GALT5 B3GNT5 CD1A CD1B CD1C CD1D CD1E CPTP GBA2 GBGT1 GLTP GLTPD2 GM2A GPAA1 LBP NEU3 NPC2 PIGA PIGB PIGC PIGF PIGG PIGH PIGK
PIGL PIGM PIGN PIGO PIGP PIGQ PIGS PIGT PIGU PIGV PIGW PIGX PIGY PIGZ PLEKHA8 PLEKHA8P1 ST3GAL5 ST8SIA1

Gene list: Ganglioside GM1 (d18:1/22:1(13Z))
Link: http://www.hmdb.ca/metabolites/HMDB11892
